# acetylcholine-gated monoatomic cation-selective channel activity

Organism: Canis lupus familiaris
Source: Gene Ontology annotations
Aspect: molecular function
Evidence codes: IBA biological aspect of ancestor; IEA electronic annotation

Selectively enables the transmembrane transfer of a cation by a channel that opens upon binding acetylcholine.

Genes annotated directly (1):
- CHRNE (cholinergic receptor nicotinic epsilon subunit): enables, IEA

Genes annotated directly: contributes to, IBA; IEA | enables, IEA (6):
CHRND, CHRNB3, CHRNB1, CHRNA6, CHRNA10, CHRNA5

Genes annotated directly: contributes to, IBA | enables, IEA (9):
CHRNA1, CHRNA2, CHRNA3, CHRNA4, CHRNA7, CHRNA9, CHRNB2, CHRNB4, CHRNG

Identifier: GO:0022848
Synonyms: acetylcholine-activated cation-selective channel activity; acetylcholine-gated cation channel activity; ionotropic acetylcholine receptor activity; nAChR; nicotinergic acetylcholine receptor activity; nicotinic acetylcholine-activated cation-selective channel activity
Parent terms: is a excitatory extracellular ligand-gated monoatomic ion channel activity; is a postsynaptic neurotransmitter receptor activity; is a ligand-gated monoatomic cation channel activity; is a transmitter-gated monoatomic ion channel activity involved in regulation of postsynaptic membrane potential
